# glioma pathway

Organism: Homo sapiens
Source: Rat Genome Database Pathway Ontology annotations
Evidence codes: IEA electronic annotation

Gliomas are tumors of the brain categorized by the type of cell they are associated with, their location and grade. Several pathways appear to be deregulated via amplifications, overexpression, mutations or loss.

Genes annotated directly: IEA from KEGG (65):
CDK6, PIK3R1, PDGFB, PLCG2, PIK3R5, PIK3CD, SOS1, MAPK1, CDKN1A, PIK3R2, CDKN2A, EGF, CALM1, HRAS, PRKCG, PIK3CG, CCND1, AKT3, PDGFA, MAP2K1, EGFR, TP53, CALML3, PLCG1, ARAF,
AKT1, PIK3CA, PDGFRB, MAPK3, NRAS, PIK3CB, TGFA, IGF1R, PIK3R3, CALM2, SHC4, MDM2, GRB2, KRAS, CDK4, MTOR, PRKCB, CAMK2D, MAP2K2, CALML6, E2F1, SOS2, RB1, E2F3, E2F2,
SHC2, CALML5, SHC3, CAMK2G, PRKCA, PTEN, BRAF, CALM3, IGF1, CAMK2A, CAMK2B, PDGFRA, AKT2, SHC1, RAF1

Identifier: PW:0000711
Parent terms: is a nervous system and nerve tissue cancer pathway
